FICUS syndrome
Saccharomyces cerevisiae S288C, Alliance of Genome Resources disease annotations

An autosomal recessive intellectual developmental disorder characterized by dysmorphic facial features, impaired intellectual development, and multisystem features including cardiovascular, urogenital, skeletal, gastrointestinal, and ophthalmologic abnormalities that has material basis in homozygous mutation in the LSM1 gene on chromosome 8p11.

Identifier: DOID:0070793
Synonyms: facial dysmorphism, impaired intellectual development, and cardiac, urogenital, and skeletal anomalies; FICUS
Parent terms: is a autosomal recessive intellectual developmental disorder; is a bone development disease; is a heart disease; is a Facies; is a Urogenital Abnormalities
Evidence codes: IEA electronic annotation

Associated genes (1):
- LSM1 (Lsm1p): implicated via orthology, IEA based on LSM1 (Hsa)
